# nutrient reservoir activity

Organism: Drosophila melanogaster
Source: Gene Ontology annotations
Aspect: molecular function
Evidence codes: IEA electronic annotation; IMP mutant phenotype; NAS non-traceable author statement

Functions in the storage of nutritious substrates.

Genes annotated directly (8):
- Lsp1beta (Larval serum protein 1 beta): enables, IMP (part of energy homeostasis) PMID:38851190; IEA
- Lsp1gamma (Larval serum protein 1 gamma): enables, IMP (part of energy homeostasis) PMID:38851190; IEA
- Lsp1alpha (Larval serum protein 1 alpha): enables, IMP (part of energy homeostasis) PMID:38851190; IEA
- CG8100 (uncharacterized protein): enables, IEA
- Fbp1 (Fat body protein 1): enables, IMP (part of energy homeostasis) PMID:38851190; IEA
- Fbp2 (Fat body protein 2): enables, NAS PMID:1920455; IMP (part of energy homeostasis) PMID:38851190
- Lsp2 (Larval serum protein 2): enables, IMP (part of energy homeostasis) PMID:38851190; IEA
- CG7320 (uncharacterized protein): enables, IEA

Complexes and other annotated entities (1):
- Larval serum protein complex: enables, NAS PMID:410643

Identifier: GO:0045735
Parent terms: is a molecular_function
